Organism: Homo sapiens
Source: ChEA3 tissue library, brain
Content: genes co-expressed with the factor in samples of this tissue

Co-expressed genes (300):
DDX17, PTPRS, CTNND1, EIF4G2, NUMA1, UBR4, ZNF532, AFF4, DDX3X, GTF2IP4, WASH5P, OGT, UBA1, CACNA1H, DCHS1, IGSF3, DLG5, CEP170, CTNNB1, PRRC2B, RP11-206L10.2, RAI1, ZSWIM8, PRRC2A, CELSR3,
EFNA2, BTAF1, FAT1, GTF2I, UBE2H, SPAG9, GSK3B, SCARB2, PANK3, NYNRIN, LENG8, TNKS2, PRPF8, AGRN, VANGL2, WDR6, CANX, TMTC2, XPO1, HMGCS1, UBR5, ROBO1, NEO1, DPYSL3, DYNC1H1,
SELENON, INTS3, OBSCN, TRIO, PLCG1, TTYH3, DDX39B, KMT2D, CLASP1, SEC16A, TAOK1, NR2C2, CHD6, MTMR3, MIB1, USP9X, WSB1, LDB1, POLR2A, LLGL1, CPD, PIKFYVE, FADS2, CUL7, MAGED4,
EXOC7, MED13, SLC34A3, IGLON5, ACACA, SLC38A2, SRCAP, ATP2B4, TAB2, MACF1, SMG1, H1-0, ZMYM2, FRYL, SREBF2, ITGAV, FNBP1L, AFDN, TRIP12, SLC35E2B, LRRN1, EIF4B, OGA, IPO7, ZNF890P,
USP34, WDFY3, CREBZF, NF1, TTC3, PLXNB2, ANKRD50, DDX6, KIF21B, WNK1, GBF1, TOP2B, KIRREL1, LRP1, FRS2, ADAMTS10, KDM3B, POGZ, KIDINS220, BAG6, SLC25A36, BIRC6, TNKS, MPDZ, MEX3C,
SULF2, DDX5, RGMB, ADAR, AHCTF1, MED13L, NOTCH2, C2CD5, LAMB2, ARHGAP21, CPSF1, NAV2, GNG2, SF3B1, MATR3, CD46, DNAJC10, RBM5, PRKCSH, MTCL2, KIF1B, ZNF609, SMCHD1, SEPTIN2, ABI2,
CGGBP1, FBXO30, TEAD1, HUWE1, SCD, ZNF664, KDM3A, G3BP2, PTP4A1, AHSA2P, WDR27, RANBP2, RNMT, PGAP1, AP1G1, EEF1G, MAGED4B, NLGN2, BLTP2, SEL1L, ZNF445, RNF38, IFT140, OR2W5, SEMA6A,
AP2B1, OR7A3P, RAVER1, RGPD6, CCNL2, SACS, MAT2A, SPTAN1, PTPRG, TSSK5P, GJA1, ADCY6, NUFIP2, CLASP2, IBTK, TIMP2, LIFR, PCNX1, CICP14, SRRM2, MED12, NFAT5, RFX3, PLXNA1, HNRNPL,
CKAP5, HECTD4, TNIK, EDNRB, DDR1, XPR1, PICALM, MICAL1, CYCSP43, CH507-216K13.1, FEM1B, ZMIZ1, NCAM1, CTNNA1, PARP6, CDHR5, SYNGAP1, STRN4, TEX14BP, ADGRL3, MEGF10, SEC24C, MYO9B, MAPK8, MCFD2,
RAPGEF6, PLXNB1, PTK7, TRRAP, CELSR2, GOLGA2P7, TANC2, SLC44A2, PTAR1, CACNG4, NSD3, TNPO1, ZNF697, SOS1, LRP6, TMBIM6, SBF2, ALMS1, IGF1R, FAM168B, KIF5B, RLIM, USP32, WDR26, SIPA1L2,
FSTL1, KSR1, SETD5, DIP2B, SLC9A3, RIMKLB, SZT2, GFPT1, TRIM28, SGSM2, GANAB, SCAF8, ZMYM3, MAP4K4, CTDSP2, SALL2, RBFOX2, SCARF2, HEATR5A, FARP1, SUGP2, NUTM2D, ARID1A, DENND5A, MATCAP1,
VPS54, RC3H2, ATP2C1, ARFGAP1, CNTFR, FNDC3A, ATP13A3, NUP205, RUSF1, MGAT5, TM9SF3, PLS3, KANSL1, SPEG, AL034550.1, GPC4, HECTD1, TENM3, RALGAPA1, CAPRIN1, TP53INP1, RBL2, PKD1P1, CROCC, ADGRL2

Transcription factor: ZKSCAN8 (zinc finger with KRAB and SCAN domains 8)
